Relations of Homo sapiens NDUFAF5 in MSigDB transcription factor motif sets, through Pathway Commons

NDUFAF5 has its expression controlled by NRF1.